Organism: Mus musculus
Source: miEAA, GO Annotations indirect mature

microRNAs (106):
mmu-let-7b-5p mmu-let-7d-5p mmu-miR-106a-5p mmu-miR-1187 mmu-miR-1198-5p mmu-miR-1199-5p mmu-miR-124-3p mmu-miR-125a-5p mmu-miR-125b-5p mmu-miR-1264-3p mmu-miR-129-1-3p mmu-miR-129-2-3p mmu-miR-129-5p mmu-miR-132-3p mmu-miR-136-5p mmu-miR-138-5p mmu-miR-142a-5p mmu-miR-145a-5p mmu-miR-149-5p mmu-miR-15a-5p mmu-miR-17-5p mmu-miR-185-5p mmu-miR-1896 mmu-miR-1930-5p mmu-miR-1958
mmu-miR-1971 mmu-miR-1981-5p mmu-miR-19b-3p mmu-miR-20a-5p mmu-miR-212-3p mmu-miR-214-3p mmu-miR-223-3p mmu-miR-24-3p mmu-miR-26a-5p mmu-miR-27a-3p mmu-miR-297a-5p mmu-miR-301b-3p mmu-miR-3058-5p mmu-miR-3064-3p mmu-miR-3064-5p mmu-miR-3069-5p mmu-miR-3085-3p mmu-miR-3087-3p mmu-miR-3092-3p mmu-miR-30a-5p mmu-miR-30b-5p mmu-miR-30c-5p mmu-miR-30d-5p mmu-miR-30e-5p mmu-miR-3105-5p
mmu-miR-3110-5p mmu-miR-324-3p mmu-miR-329-3p mmu-miR-335-3p mmu-miR-340-5p mmu-miR-346-5p mmu-miR-3470a mmu-miR-3473a mmu-miR-34a-5p mmu-miR-351-5p mmu-miR-3569-3p mmu-miR-362-3p mmu-miR-362-5p mmu-miR-384-5p mmu-miR-409-5p mmu-miR-421-3p mmu-miR-425-5p mmu-miR-448-5p mmu-miR-452-3p mmu-miR-466a-5p mmu-miR-466e-5p mmu-miR-466f-3p mmu-miR-466i-3p mmu-miR-466m-3p mmu-miR-466o-3p
mmu-miR-466p-5p mmu-miR-466q mmu-miR-467f mmu-miR-494-3p mmu-miR-499-3p mmu-miR-505-3p mmu-miR-5098 mmu-miR-511-3p mmu-miR-5125 mmu-miR-5134-5p mmu-miR-541-5p mmu-miR-574-5p mmu-miR-664-3p mmu-miR-665-3p mmu-miR-669c-3p mmu-miR-669f-3p mmu-miR-683 mmu-miR-692 mmu-miR-693-5p mmu-miR-6951-3p mmu-miR-696 mmu-miR-7013-3p mmu-miR-7078-3p mmu-miR-7116-3p mmu-miR-712-5p
mmu-miR-717 mmu-miR-758-3p mmu-miR-7b-5p mmu-miR-882 mmu-miR-9-5p mmu-miR-93-5p

microRNA set: autophagy (GO:0006914)
